Organism: Rattus norvegicus
Source: Gene Ontology annotations
Aspect: molecular function
Evidence codes: IBA biological aspect of ancestor; IDA direct assay; IEA electronic annotation; ISO sequence orthology; ISS sequence or structural similarity

Genes annotated directly (15):
- Oasl (2'-5'-oligoadenylate synthetase-like): enables, ISS; IBA; IEA; ISO
- Stau1: enables, IDA PMID:11145988
- Yrdc (yrdC N(6)-threonylcarbamoyltransferase domain containing): enables, IEA
- Supv3l1 (Suv3 like RNA helicase): enables, ISS; IEA; ISO
- Oas1b (2-5 oligoadenylate synthetase 1B): enables, ISS; IBA
- Oas3 (2'-5'-oligoadenylate synthetase 3): enables, ISS; IBA; IEA; ISO
- Tarbp2 (Tarbp2 subunit of RISC loading complex): enables, IEA; IBA; ISO
- Tlr3 (toll-like receptor 3): enables, IDA PMID:16973131; ISO
- Prkrip1 (PRKR interacting protein 1): enables, IEA; IBA; ISO
- Oas2 (2'-5' oligoadenylate synthetase 2): enables, ISS; IBA; ISO
- Adarb1 (adenosine deaminase, RNA-specific, B1): enables, IDA PMID:16472753; IBA; ISO; ISS PMID:14759252
- Oasl2 (2'-5' oligoadenylate synthetase-like 2): enables, ISS; IBA
- Ilf2 (interleukin enhancer binding factor 2): enables, ISS; IBA; ISO
- Mrpl44 (mitochondrial ribosomal protein L44): enables, IEA
- Ilf3 (interleukin enhancer binding factor 3): enables, IEA; IBA; ISO

Genes annotated directly: enables, ISO (28):
Actn1, Ago2, Cltc, Dhx30, Dicer1, Dus2, Eif4a1, Hmgb1, Hnrnpu, Hsp90ab1, Hspd1, Mbnl1, Msn, Mtdh, Myh4, Nlrp1a, Rc3h2, Rftn1, Slc3a2, Tlr8, Tuba1b, Tubb3, Tubb4a, Tubb4b, Tubb5,
Tubb6, Vim, Whr1

Genes annotated directly: enables, IEA; ISO (15):
- Eif2ak2 (eukaryotic translation initiation factor 2-alpha kinase 2)
- Dhx9 (DExH-box helicase 9)
- Elavl1 (ELAV like RNA binding protein 1)
- Tlr7 (toll-like receptor 7)
- Ddx21 (DExD-box helicase 21)
- Ago3 (argonaute RISC catalytic component 3)
- Dhx15 (DEAH-box helicase 15)
- Rig1 (RNA sensor RIG-1)
- Dhx36 (DEAH-box helicase 36)
- Dhx35 (DEAH-box helicase 35)
- Tfrc (transferrin receptor)
- Ago4 (argonaute RISC component 4)
- Ddx1 (DEAD-box helicase 1)
- Lsm14a (LSM14A mRNA processing body assembly factor)
- Ago1 (argonaute RISC component 1)

Genes annotated directly: enables, IBA (10):
Adad1, Adad2, Adar, Adarb2, LOC134478918, Oas1d, Oas1h, Oas1i, Zfr, Zfr2

Genes annotated directly: enables, IBA; IEA; ISO (7):
- Ifih1 (interferon induced with helicase C domain 1)
- Dhx33 (DEAH-box helicase 33)
- Rc3h1 (ring finger and CCCH-type domains 1)
- Dgcr8 (DGCR8 microprocessor complex subunit)
- Zfp346 (zinc finger protein 346)
- Stau2
- Dhx58 (DEXH-box helicase 58)

Genes annotated directly: enables, IBA; ISO (7):
Sidt1, Sidt2, Prkra, Oas1a, Aptx, Ddx60, Strbp

Shown not to apply (1):
- A1cf (APOBEC1 complementation factor): enables, ISS; ISO

GO term: double-stranded RNA binding
Binding to double-stranded RNA.
Identifier: GO:0003725
Synonyms: dsRNA binding
Parent terms: is a RNA binding
